betaine-homocysteine S-methyltransferase activity
Canis lupus familiaris, Gene Ontology annotations

Catalysis of the reaction: L-homocysteine + glycine betaine = N,N-dimethylglycine + L-methionine.

Identifier: GO:0047150
Parent terms: is a S-methyltransferase activity
Aspect: molecular function
Evidence codes: IBA biological aspect of ancestor; IEA electronic annotation

Genes annotated directly (2):
- BHMT2 (betaine--homocysteine S-methyltransferase 2): enables, IEA
- BHMT (betaine--homocysteine S-methyltransferase): enables, IEA; IBA
